DisGeNET Gene-Disease Associations
Organism: Homo sapiens
Source: Harmonizome
Gene-disease associations sourced from curated repositories, GWAS catalogues, animal models and the scientific literature

CD34, FLT3, LEF1, PML (Adult Acute Promyelocytic Leukemia With Pml-Rara)
IRF6, MYC (Papillary Lung Adenocarcinoma)
MYOM2 (Non-Secretory Plasma Cell Myeloma)
BRF1 (Cerebellofaciodental Syndrome)
PDIK1L, ZC3H12A (Ischemic Attack)
KRT14 (Autosomal Dominant Epidermolysis Bullosa Simplex)
GAD1, SLC50A1, UCN3 (Retinal Microaneurysm With Diabetes Mellitus)
CFB (Necrotizing Ulcerative Gingivitis)
CTNNB1 (Dentinogenic Ghost Cell Tumor)
HEXA, IGFALS, OGA, SOD1 (Hexosaminidase Alpha-Subunit Deficiency (Variant B))
VEGFA (Peritoneal Lesion)
RYR1 (Central Core Disease, Autosomal Recessive)
GLRA1, GLRB (Hereditary Hyperekplexia)
PCSK1, POMC, SST (Non-Functioning Corticotroph Adenoma)
ALK, APC, APP, CTNNB1, IQGAP1 (Benign Neoplasm Of Thyroid Gland)
WAC (Desanto-Shinawi Syndrome)
PTCH1, SIX3, TGIF1 (Absent Nasal Septal Cartilage; Lack of the cartilage of the nasal septum. (Human Phenotype Ontology, HP_0005273))
SS18, SSX1, SSX2, SSX2B, SYT1 (Synovial Sarcoma Non-Metastatic)
MED25 (Basel-Vanagaite-Smirin-Yosef Syndrome)
BEST1 (Secondary Angle-Closure Glaucoma)
CCR5 (Chlamydia Trachomatis Infection Of Genital Structure)
IGF2, NEUROD1 (Diabetes (Mellitus) Due To Autoimmune Process)
KRT20, MS4A1 (Cervical Mass)
BDNF, PAX6, WT1 (Deletion 11P13)
CYP1B1 (Late Onset Congenital Glaucoma)
CALB2, PTGER4 (Peripheral Ameloblastoma)
NR0B1 (Xp21 Contiguous Gene Deletion Syndrome)
ACE, AGT, AGTR1, REN (Renal Tubular Dysgenesis)
ATP1A2, F5, GATA4, NKX2-5, VWF (Atrial Septal Aneurysm; A bulging of the interatrial septum towards one side. IN adults, atrial septal aneurysm can be defined as a protrusion of the aneurysm of >10 mm beyond the plane of the atrial septum as measured by transesophageal echocardiography. (Human Phenotype Ontology, HP_0011995))
FADD, GFER, HMOX1, LTF, NQO1, UCP2 (Toxic Effect Of Carbon Tetrachloride)
